CTCF (CCCTC-binding factor) (part 14 of 18)
Homo sapiens, GTRD 20.06

Method: at least one ChIP-seq meta-cluster of the factor in the promoter, -1000 to +100 bp from the transcription start site

Bound genes, continued:
MIR4512, MIR4513, MIR4514, MIR4515, MIR4516, MIR4518, MIR4519, MIR451B, MIR4520-1, MIR4520-2, MIR4521, MIR4522, MIR4524A, MIR4524B, MIR4525, MIR4526, MIR4527HG, MIR4529, MIR4530, MIR4531, MIR4533, MIR4535, MIR4536-1, MIR4536-2, MIR4537,
MIR4538, MIR4539, MIR454, MIR4540, MIR455, MIR4632, MIR4633, MIR4634, MIR4635, MIR4636, MIR4637, MIR4638, MIR4639, MIR4641, MIR4642, MIR4643, MIR4645, MIR4646, MIR4648, MIR4650-2, MIR4652, MIR4654, MIR4655, MIR4656, MIR4659A,
MIR4659B, MIR466, MIR4660, MIR4662A, MIR4663, MIR4664, MIR4665, MIR4666A, MIR4667, MIR4669, MIR4672, MIR4673, MIR4674, MIR4676, MIR4677, MIR4679-1, MIR4681, MIR4682, MIR4684, MIR4685, MIR4686, MIR4688, MIR4690, MIR4692, MIR4693,
MIR4694, MIR4695, MIR4696, MIR4697HG, MIR4698, MIR4699, MIR4701, MIR4704, MIR4706, MIR4708, MIR4710, MIR4711, MIR4713, MIR4713HG, MIR4715, MIR4716, MIR4717, MIR4718, MIR4719, MIR4725, MIR4726, MIR4727, MIR4728, MIR4729, MIR4730,
MIR4731, MIR4733, MIR4733HG, MIR4734, MIR4735, MIR4736, MIR4737, MIR4739, MIR4740, MIR4742, MIR4744, MIR4746, MIR4749, MIR4752, MIR4754, MIR4756, MIR4757, MIR4760, MIR4762, MIR4764, MIR4766, MIR4767, MIR4769, MIR4772, MIR4773-1,
MIR4774, MIR4777, MIR4779, MIR4782, MIR4783, MIR4786, MIR4787, MIR4795, MIR4796, MIR4798, MIR4799, MIR4802, MIR4803, MIR4804, MIR483, MIR485, MIR486-1, MIR486-2, MIR487B, MIR488, MIR489, MIR491, MIR493, MIR494, MIR495,
MIR496, MIR498, MIR4999, MIR499A, MIR499B, MIR5003, MIR5008, MIR5009, MIR501, MIR503, MIR504, MIR505, MIR508, MIR5087, MIR5088, MIR5089, MIR5091, MIR5092, MIR5093, MIR5094, MIR512-2, MIR515-1, MIR517A, MIR517B, MIR5186,
MIR5188, MIR5189, MIR518A1, MIR518F, MIR5190, MIR5191, MIR5194, MIR5195, MIR5197, MIR519B, MIR519D, MIR520A, MIR520C, MIR520F, MIR520G, MIR521-2, MIR523, MIR526A2, MIR526B, MIR527, MIR532, MIR539, MIR541, MIR548A2, MIR548AA1,
MIR548AC, MIR548AD, MIR548AE1, MIR548AG1, MIR548AH, MIR548AI, MIR548AJ1, MIR548AJ2, MIR548AK, MIR548AL, MIR548AP, MIR548AQ, MIR548AS, MIR548AU, MIR548AV, MIR548AW, MIR548B, MIR548BB, MIR548C, MIR548D1, MIR548D2, MIR548E, MIR548F3, MIR548G, MIR548H1,
MIR548H2, MIR548H3, MIR548H4, MIR548H5, MIR548I1, MIR548N, MIR548O, MIR548O2, MIR548Q, MIR548V, MIR548X, MIR548X2, MIR548XHG, MIR549A, MIR550A1, MIR550A3, MIR550B1, MIR551A, MIR551B, MIR552, MIR554, MIR557, MIR5571, MIR5579, MIR5580,
MIR5582, MIR5584, MIR5587, MIR5588, MIR5589, MIR559, MIR5591, MIR561, MIR562, MIR567, MIR5680, MIR5681B, MIR5682, MIR5684, MIR5685, MIR5687, MIR5689, MIR5689HG, MIR569, MIR5690, MIR5691, MIR5692C1, MIR5692C2, MIR5693, MIR5694,
MIR5695, MIR5696, MIR5698, MIR5699, MIR570, MIR5700, MIR5702, MIR5704, MIR5705, MIR5706, MIR5707, MIR5708, MIR571, MIR5739, MIR574, MIR575, MIR576, MIR578, MIR5787, MIR579, MIR580, MIR581, MIR582, MIR583, MIR583HG,
MIR584, MIR585, MIR587, MIR588, MIR589, MIR590, MIR591, MIR592, MIR593, MIR595, MIR596, MIR597, MIR598, MIR599, MIR600HG, MIR601, MIR602, MIR6068, MIR6069, MIR607, MIR6070, MIR6071, MIR6072, MIR6074, MIR6075,
MIR6076, MIR6077, MIR6079, MIR6080, MIR6081, MIR6083, MIR6085, MIR6086, MIR6089, MIR609, MIR6090, MIR6124, MIR6126, MIR613, MIR6131, MIR6133, MIR615, MIR616, MIR6165, MIR618, MIR619, MIR620, MIR623, MIR624, MIR625,
MIR627, MIR629, MIR633, MIR634, MIR635, MIR638, MIR641, MIR642A, MIR642B, MIR644A, MIR645, MIR647, MIR648, MIR649, MIR6499, MIR6500, MIR6504, MIR6505, MIR6507, MIR6508, MIR6512, MIR6515, MIR653, MIR654, MIR655,
MIR656, MIR657, MIR659, MIR660, MIR661, MIR662, MIR663B, MIR668, MIR670, MIR670HG, MIR6715A, MIR6715B, MIR6718, MIR6719, MIR6720, MIR6722, MIR6726, MIR6728, MIR6729, MIR6731, MIR6735, MIR6737, MIR6738, MIR6739, MIR6740,
MIR6744, MIR6745, MIR6746, MIR6747, MIR6749, MIR6750, MIR6752, MIR6753, MIR6754, MIR6757, MIR6759, MIR6760, MIR6761, MIR6762, MIR6763, MIR6765, MIR6767, MIR6769A, MIR6771, MIR6772, MIR6774, MIR6775, MIR6776, MIR6777, MIR6779,
MIR6780A, MIR6781, MIR6782, MIR6784, MIR6786, MIR6788, MIR6790, MIR6792, MIR6793, MIR6794, MIR6795, MIR6797, MIR6799, MIR6801, MIR6802, MIR6803, MIR6806, MIR6807, MIR6809, MIR6810, MIR6811, MIR6812, MIR6813, MIR6814, MIR6815,
MIR6816, MIR6817, MIR6818, MIR6819, MIR6821, MIR6823, MIR6825, MIR6826, MIR6827, MIR6828, MIR6829, MIR6832, MIR6833, MIR6839, MIR6841, MIR6846, MIR6851, MIR6853, MIR6855, MIR6856, MIR6859-1, MIR6859-4, MIR6860, MIR6864, MIR6865,
MIR6867, MIR6868, MIR6870, MIR6871, MIR6874, MIR6876, MIR6877, MIR6879, MIR6881, MIR6882, MIR6888, MIR6889, MIR6891, MIR6892, MIR6894, MIR6895, MIR7-2, MIR7-3, MIR7-3HG, MIR708, MIR7111, MIR7150, MIR7152, MIR7153, MIR7155,
MIR7156, MIR7157, MIR7159, MIR7160, MIR7161, MIR744, MIR759, MIR760, MIR762, MIR762HG, MIR765, MIR769, MIR770, MIR7702, MIR7843, MIR7845, MIR7848, MIR7850, MIR7851, MIR7854, MIR7856, MIR7973-1, MIR7974, MIR7977, MIR8058,
MIR8059, MIR8062, MIR8063, MIR8064, MIR8065, MIR8067, MIR8070, MIR8073, MIR8076, MIR8077, MIR8078, MIR8079, MIR8080, MIR8081, MIR8083, MIR8087, MIR8089, MIR8485, MIR874, MIR875, MIR877, MIR885, MIR887, MIR889, MIR891A,
MIR9-1, MIR9-1HG, MIR9-3HG, MIR920, MIR921, MIR924, MIR924HG, MIR93, MIR933, MIR938, MIR941-1, MIR941-2, MIR941-3, MIR941-4, MIR941-5, MIR942, MIR95, MIR9500, MIR99A, MIR99AHG, MIR99B, MIRLET7A2, MIRLET7D, MIRLET7E, MIRLET7G,
MIRLET7I, MIRLET7IHG, MIS12, MIS18A, MIS18A-AS1, MIS18BP1, MISFA, MISO1, MISP, MISP3, MITD1, MITF, MIX23, MIXL1, MKI67, MKKS, MKLN1, MKLN1-AS, MKNK1, MKNK1-AS1, MKNK2, MKNK2P1, MKRN1, MKRN2, MKRN2OS,
MKRN3, MKRN7P, MKS1, MKX, MLANA, MLC1, MLEC, MLECP1, MLF1, MLF1-DT, MLF2, MLH1, MLH3, MLIP-IT1, MLKL, MLLT1, MLLT10, MLLT10P2, MLLT11, MLLT3, MLLT6, MLN, MLNR, MLPH, MLST8,
MLX, MLXIP, MLXIPL, MLYCD, MMAB, MMACHC, MMACHCP1, MMADHC, MMADHC-DT, MMD, MMD2, MME, MMEL1, MMEL1-AS1, MMGT1, MMP1, MMP10, MMP11, MMP12P1, MMP14, MMP15, MMP16, MMP17, MMP19, MMP2,
MMP20, MMP20-AS1, MMP21, MMP23A, MMP24, MMP24OS, MMP25, MMP26, MMP28, MMP3, MMP7, MMP9, MMRN1, MMRN2, MMS19, MMS22L, MMUT, MN1, MNAT1, MND1, MNDA, MNMIP1, MNS1, MNT, MNX1,
MNX1-AS2, MOAP1, MOB1A, MOB1AP1, MOB1B, MOB2, MOB3A, MOB3B, MOB3C, MOB4, MOBP, MOCOS, MOCS1, MOCS2, MOCS2-DT, MOCS3, MOG, MOGAT1, MOGAT2, MOGAT3, MOGS, MOK, MON1A, MON1B, MON2,
MON2-AS1, MORC1, MORC2, MORC2-AS1, MORC3, MORC4, MORF4L1, MORF4L1P4, MORF4L2, MORN1, MORN2, MORN3, MORN4, MORN5, MOS, MOSMO, MOSPD1, MOSPD2, MOSPD3, MOV10, MOV10L1, MOXD1, MOXD2P, MPC1, MPC1L,
MPC2, MPDU1, MPDU1-AS1, MPDZ, MPEG1, MPG, MPHOSPH10, MPHOSPH10P1, MPHOSPH6, MPHOSPH8, MPHOSPH9, MPI, MPIG6B, MPL, MPLKIP, MPND, MPO, MPP1, MPP2, MPP3, MPP4, MPP7, MPPE1, MPPE1P2, MPPED1,
MPPED2, MPRIP, MPST, MPV17, MPV17L, MPV17L2, MPV17L2P1, MPZ, MPZL1, MPZL2, MPZL3, MR1, MRAP, MRAP-AS1, MRAP2, MRAS, MRC1, MRC2, MRE11, MREG, MREGP1, MRFAP1, MRFAP1L1, MRFAP1L2, MRGBP,
MRGPRE, MRGPRF, MRGPRF-AS1, MRGPRG, MRGPRG-AS1, MRGPRX1, MRGPRX11P, MRGPRX2, MRGPRX4, MRI1, MRLN, MRM1, MRM2, MRM3, MRM3P1, MRNIP, MRNIP-DT, MRO, MROCKI, MROH1, MROH2A, MROH2B, MROH3P, MROH5, MROH6,
MROH7, MROH7-TTC4, MROH8, MROH9, MRPL1, MRPL10, MRPL11, MRPL12, MRPL13, MRPL14, MRPL15, MRPL16, MRPL17, MRPL18, MRPL19, MRPL2, MRPL20, MRPL20-AS1, MRPL21, MRPL22, MRPL23, MRPL24, MRPL27, MRPL28, MRPL2P1,
MRPL3, MRPL30, MRPL32, MRPL33, MRPL34, MRPL35, MRPL35P2, MRPL36, MRPL37, MRPL38, MRPL39, MRPL4, MRPL40, MRPL40P1, MRPL41, MRPL42, MRPL42P3, MRPL42P6, MRPL43, MRPL44, MRPL45, MRPL46, MRPL47, MRPL48, MRPL49,
MRPL49P1, MRPL49P2, MRPL50, MRPL51, MRPL52, MRPL53, MRPL54, MRPL55, MRPL57, MRPL57P1, MRPL57P3, MRPL57P7, MRPL57P8, MRPL58, MRPL9, MRPS10, MRPS10P1, MRPS11, MRPS12, MRPS14, MRPS15, MRPS16, MRPS17, MRPS17P3, MRPS18A,
MRPS18B, MRPS18C, MRPS2, MRPS21, MRPS21P5, MRPS21P7, MRPS22, MRPS23, MRPS24, MRPS25, MRPS26, MRPS27, MRPS28, MRPS30, MRPS30-DT, MRPS31, MRPS31P1, MRPS31P5, MRPS33, MRPS34, MRPS35, MRPS36P5, MRPS5, MRPS6, MRPS7,
MRPS9, MRPS9-AS1, MRPS9-AS2, MRRF, MRS2, MRS2P1, MRTFA, MRTFB, MRTO4, MS4A1, MS4A10, MS4A13, MS4A14, MS4A15, MS4A19P, MS4A2, MS4A3, MS4A4A, MS4A5, MS4A6A, MS4A6E, MS4A7, MS4A8, MSANTD1, MSANTD2,
MSANTD2-AS1, MSANTD2P1, MSANTD3, MSANTD3-TMEFF1, MSANTD4, MSC, MSC-AS1, MSGN1, MSH2, MSH2-OT1, MSH3, MSH4, MSH5, MSH5-SAPCD1, MSH6, MSI1, MSI2, MSI2-AS1, MSL1, MSL2, MSL3, MSL3P1, MSLN, MSLNL, MSMB,
MSMO1, MSMP, MSN, MSR1, MSRA, MSRB1, MSRB2, MSRB3, MSS51, MST1, MST1L, MST1R, MSTO1, MSX1, MSX2, MT-ATP6, MT-ATP8, MT-CO1, MT-CO2, MT-CO3, MT-CYB, MT-ND1, MT-ND2, MT-ND5, MT-ND6,
MT-RNR1, MT-RNR2, MT-TA, MT-TC, MT-TD, MT-TE, MT-TF, MT-TH, MT-TI, MT-TK, MT-TL1, MT-TL2, MT-TM, MT-TN, MT-TP, MT-TQ, MT-TS1, MT-TS2, MT-TT, MT-TV, MT-TW, MT-TY, MT1A, MT1E, MT1F,
MT1G, MT1HL1, MT1IP, MT1JP, MT1M, MT1P3, MT1X, MT2A, MT3, MT4, MTA1, MTA1-DT, MTA2, MTA3, MTAP, MTAPP2, MTARC1, MTARC2, MTATP6P1, MTATP6P13, MTATP6P14, MTATP6P17, MTATP6P2, MTATP6P23, MTATP6P24,
MTATP6P25, MTATP6P26, MTATP6P29, MTATP6P9, MTATP8P1, MTBP, MTCH1, MTCH2, MTCH2P2, MTCH2P3, MTCL1, MTCL2, MTCO1P11, MTCO1P12, MTCO1P14, MTCO1P17, MTCO1P19, MTCO1P23, MTCO1P25, MTCO1P27, MTCO1P28, MTCO1P3, MTCO1P30, MTCO1P31, MTCO1P35,
MTCO1P38, MTCO1P39, MTCO1P40, MTCO1P42, MTCO1P48, MTCO1P49, MTCO1P5, MTCO1P52, MTCO1P54, MTCO1P58, MTCO1P6, MTCO2P11, MTCO2P12, MTCO2P15, MTCO2P17, MTCO2P2, MTCO2P21, MTCO2P22, MTCO2P23, MTCO2P25, MTCO2P27, MTCO2P29, MTCO2P30, MTCO2P31, MTCO2P32,
MTCO2P4, MTCO2P5, MTCO2P8, MTCO2P9, MTCO3P11, MTCO3P12, MTCO3P17, MTCO3P2, MTCO3P20, MTCO3P21, MTCO3P22, MTCO3P23, MTCO3P24, MTCO3P28, MTCO3P29, MTCO3P30, MTCO3P35, MTCO3P43, MTCO3P45, MTCO3P46, MTCO3P5, MTCO3P9, MTCP1, MTCYBP11, MTCYBP12,
MTCYBP16, MTCYBP18, MTCYBP20, MTCYBP21, MTCYBP28, MTCYBP32, MTCYBP33, MTCYBP34, MTCYBP35, MTCYBP40, MTCYBP41, MTCYBP44, MTCYBP5, MTCYBP7, MTCYBP8, MTCYBP9, MTDH, MTDHP1, MTDHP2, MTDHP3, MTDHP4, MTDHP5, MTERF1, MTERF2, MTERF3,
MTERF4, MTF1, MTF2, MTFMT, MTFP1, MTFR1, MTFR1L, MTFR2, MTG1, MTG2, MTHFD1, MTHFD1L, MTHFD1LP1, MTHFD2, MTHFD2L, MTHFD2P2, MTHFD2P3, MTHFD2P7, MTHFR, MTHFS, MTHFSD, MTIF2, MTIF3, MTLN, MTM1,
MTMR1, MTMR10, MTMR11, MTMR12, MTMR14, MTMR2, MTMR3, MTMR4, MTMR6, MTMR7, MTMR8, MTMR9, MTMR9-AS1, MTMR9LP, MTNAP1, MTNAP1P1, MTND1P14, MTND1P15, MTND1P16, MTND1P19, MTND1P2, MTND1P20, MTND1P23, MTND1P25, MTND1P27,
MTND1P3, MTND1P30, MTND1P34, MTND1P36, MTND1P37, MTND1P5, MTND1P7, MTND2P11, MTND2P12, MTND2P14, MTND2P16, MTND2P17, MTND2P23, MTND2P26, MTND2P27, MTND2P28, MTND2P30, MTND2P31, MTND2P38, MTND2P4, MTND2P40, MTND2P5, MTND2P6, MTND2P7, MTND2P8,
MTND2P9, MTND3P1, MTND3P12, MTND3P13, MTND3P17, MTND3P19, MTND3P2, MTND3P23, MTND3P25, MTND3P7, MTND4LP1, MTND4LP10, MTND4LP17, MTND4LP19, MTND4LP2, MTND4LP20, MTND4LP23, MTND4LP24, MTND4LP25, MTND4LP30, MTND4LP32, MTND4LP7, MTND4LP9, MTND4P12, MTND4P13,
MTND4P18, MTND4P2, MTND4P21, MTND4P24, MTND4P25, MTND4P28, MTND4P29, MTND4P5, MTND4P6, MTND4P8, MTND5P1, MTND5P10, MTND5P11, MTND5P12, MTND5P14, MTND5P16, MTND5P17, MTND5P2, MTND5P22, MTND5P27, MTND5P28, MTND5P29, MTND5P3, MTND5P30, MTND5P31,
MTND5P34, MTND5P6, MTND5P8, MTND5P9, MTND6P14, MTND6P15, MTND6P16, MTND6P18, MTND6P2, MTND6P21, MTND6P24, MTND6P3, MTND6P32, MTND6P33, MTND6P4, MTND6P5, MTND6P6, MTND6P8, MTNR1A, MTNR1B, MTO1, MTOR, MTOR-AS1, MTPAP, MTPN,
MTR, MTRES1, MTRES1P1, MTRES1P2, MTREX, MTRF1, MTRF1L, MTRF1LP1, MTRFR, MTRNR2L2, MTRNR2L9, MTRR, MTSS1, MTSS2, MTTP, MTURN, MTUS1, MTUS1-DT, MTUS2, MTX1, MTX1LP, MTX2, MTX3, MUC1, MUC12,
MUC12-AS1, MUC13, MUC15, MUC16, MUC17, MUC19, MUC20, MUC21, MUC22, MUC3A, MUC4, MUC5B, MUC6, MUCL1, MUCL3, MUL1, MUPP, MUS81, MUSK, MUSTN1, MUTYH, MVB12A, MVB12B, MVD, MVK,
MVP, MX1, MX2, MXD1, MXD3, MXD4, MXI1, MXRA5, MXRA7, MXRA8, MYADM, MYADML, MYB, MYBBP1A, MYBL1, MYBL2, MYBPC1, MYBPC2, MYBPC3, MYBPH, MYBPHL, MYC, MYCBP, MYCBP2, MYCBP2-AS1,
MYCBPAP, MYCL, MYCL-AS1, MYCN, MYCNOS, MYCNUT, MYD88, MYDGF, MYEF2, MYEOV, MYF5, MYG1, MYG1-AS1, MYH1, MYH10, MYH11, MYH13, MYH14, MYH15, MYH16, MYH2, MYH3, MYH4, MYH6, MYH7,
MYH7B, MYH9, MYH9-DT, MYHAS, MYL10, MYL11, MYL12-AS1, MYL12A, MYL12B, MYL2, MYL3, MYL4, MYL5, MYL6, MYL6B, MYL6B-AS1, MYL7, MYL9, MYLIP, MYLK, MYLK2, MYLK3, MYLK4, MYLKP1, MYMK,
MYMX, MYNN, MYO10, MYO15A, MYO15B, MYO16, MYO16-AS1, MYO18A, MYO18B, MYO19, MYO1A, MYO1B, MYO1B-AS1, MYO1C, MYO1D, MYO1E, MYO1F, MYO1G, MYO1H, MYO3A, MYO3B, MYO3B-AS1, MYO5A, MYO5B, MYO5BP2,
MYO5C, MYO6, MYO7A, MYO7B, MYO9A, MYO9A-AS1, MYO9B, MYOC, MYOCD, MYOCD-AS1, MYOCOS, MYOD1, MYOF, MYOG, MYOM1, MYOM2, MYOM3, MYORG, MYOT, MYOZ1, MYOZ2, MYOZ3, MYPN, MYPOP, MYRF,
MYRF-AS1, MYRFL, MYRIP, MYSM1, MYT1, MYT1L, MYT1L-AS1, MYZAP, MZB1, MZF1, MZT1, MZT2A, MZT2B, N4BP1, N4BP2, N4BP2L1, N4BP2L2, N4BP2L2-IT2, N4BP3, NAA10, NAA11, NAA15, NAA16, NAA20, NAA25,
NAA30, NAA35, NAA38, NAA40, NAA50, NAA50P2, NAA60, NAA80, NAAA, NAALAD2, NAALADL1, NAALADL2, NAALADL2-AS3, NAB1, NAB1P1, NAB2, NABP1, NABP2, NACA, NACA2, NACA4P, NACAD, NACAP2, NACAP8, NACC1,
NACC2, NADK, NADK2, NADK2-AS1, NADSYN1, NAE1, NAF1, NAGA, NAGK, NAGLU, NAGPA, NAGPA-AS1, NAGS, NAIF1, NAIPP3, NALCN, NALCN-AS1, NALF1, NALF2, NALT1, NAMPT, NAMPT-AS1, NAMPTP1, NAMPTP2, NAMPTP3,
NANOG, NANOGP6, NANOGP8, NANOS1, NANOS2, NANOS3, NANP, NANS, NAP1L1, NAP1L1P3, NAP1L2, NAP1L3, NAP1L4, NAP1L4P3, NAP1L5, NAP1L6P, NAPA, NAPB, NAPEPLD, NAPG, NAPGP1, NAPRT, NAPSA, NAPSB, NARF,
NARF-AS2, NARS1, NARS2, NARS2-AS1, NASP, NAT1, NAT10, NAT14, NAT16, NAT2, NAT8, NAT9, NATD1, NAV1, NAV2, NAV2-AS4, NAV2-AS5, NAV3, NAXD, NAXD-AS1, NAXE, NAXEP1, NAXEP2, NBAS, NBDY,
NBEA, NBEAL1, NBEAL2, NBEAP2, NBEAP4, NBN, NBPF1, NBPF10, NBPF11, NBPF12, NBPF14, NBPF15, NBPF17P, NBPF19, NBPF21P, NBPF25P, NBPF26, NBPF3, NBPF9, NBR1, NBR2, NCALD, NCAM1, NCAM1-AS2, NCAM2,
NCAN, NCAPD2, NCAPD2P1, NCAPD3, NCAPG, NCAPG2, NCAPH, NCAPH2, NCBP1, NCBP2, NCBP2-AS1, NCBP2AS2, NCBP2L, NCBP3, NCDN, NCEH1, NCF2, NCF4, NCF4-AS1, NCK1, NCK1-DT, NCK2, NCKAP1, NCKAP1L, NCKAP5,
NCKAP5-AS2, NCKAP5L, NCKIPSD, NCLN, NCMAP, NCOA1, NCOA2, NCOA3, NCOA4, NCOA5, NCOA5LP, NCOA6, NCOA7, NCOA7-AS1, NCOR1, NCOR2, NCR2, NCR3, NCR3LG1, NCS1, NCSTN, NDC1, NDC80, NDE1, NDE1P2,
NDEL1, NDFIP1, NDFIP2, NDFIP2-AS1, NDN, NDNF, NDOR1, NDP, NDP-AS1, NDRG1, NDRG2, NDRG3, NDRG4, NDST1, NDST2, NDST3, NDST4, NDUFA1, NDUFA10, NDUFA11, NDUFA12, NDUFA13, NDUFA2, NDUFA3, NDUFA3P4,
NDUFA3P6, NDUFA5, NDUFA5P7, NDUFA6, NDUFA6-DT, NDUFA7, NDUFA8, NDUFA8P1, NDUFA9, NDUFAB1, NDUFAB1P1, NDUFAF1, NDUFAF2, NDUFAF2P1, NDUFAF3, NDUFAF4, NDUFAF5, NDUFAF6, NDUFAF7, NDUFAF8, NDUFB1, NDUFB10, NDUFB10P2, NDUFB11, NDUFB11P1,
NDUFB1P2, NDUFB2, NDUFB2-AS1, NDUFB2P1, NDUFB3, NDUFB4, NDUFB4P1, NDUFB4P12, NDUFB4P2, NDUFB4P9, NDUFB5, NDUFB5P1, NDUFB6, NDUFB7, NDUFB8, NDUFB8P1, NDUFB8P2, NDUFB9, NDUFB9P3, NDUFC1, NDUFC2, NDUFC2-KCTD14, NDUFS1, NDUFS2, NDUFS3,
NDUFS4, NDUFS5, NDUFS5P1, NDUFS6, NDUFS6P1, NDUFS7, NDUFS8, NDUFV1, NDUFV1-DT, NDUFV2, NDUFV2-AS1, NDUFV2P1, NDUFV3, NEAT1, NEB, NEBL, NECAB1, NECAB2, NECAB3, NECAP1, NECAP1P2, NECAP2, NECTIN1, NECTIN1-AS1, NECTIN2,
NECTIN2P1, NECTIN3, NECTIN4, NEDD1, NEDD4, NEDD4L, NEDD8, NEDD8-MDP1, NEDD9, NEFH, NEFL, NEFM, NEFMP1, NEGR1, NEGR1-IT1, NEIL1, NEIL2, NEIL3, NEK1, NEK10, NEK11, NEK2, NEK2-DT, NEK3, NEK4,
NEK4P1, NEK4P2, NEK5, NEK6, NEK7, NEK8, NEK9, NELFA, NELFB, NELFCD, NELFE, NELL1, NELL1-AS1, NELL2, NEMF, NEMP1, NEMP2, NEMP2-DT, NENF, NENFP1, NENFP3, NEO1, NEPRO-AS1, NES, NET1,
NETO1, NETO2, NEU1, NEU2, NEU3, NEU4, NEUID, NEURL1, NEURL1-AS1, NEURL1B, NEURL2, NEURL3, NEURL4, NEUROD1, NEUROD2, NEUROD4, NEUROD6, NEUROG1, NEUROG2, NEUROG2-AS1, NEUROG3, NEXN, NEXN-AS1, NF1, NF1P12,
NF1P5, NF1P6, NF2, NFAM1, NFASC, NFAT5, NFATC1, NFATC2, NFATC2IP, NFATC2IP-AS1, NFATC3, NFATC4, NFE2, NFE2L1, NFE2L1-DT, NFE2L2, NFE2L3, NFE4, NFIA, NFIA-AS1, NFIA-AS2, NFIB, NFIB-AS1, NFIC, NFIL3,
NFIX, NFKB1, NFKB2, NFKBIA, NFKBIB, NFKBID, NFKBIE, NFKBIL1, NFKBIZ, NFRKB, NFS1, NFU1, NFX1, NFXL1, NFYA, NFYB, NFYC, NGB, NGDN, NGEF, NGF, NGF-AS1, NGFR, NGFR-AS1, NGLY1,
NGRN, NGRNP4, NHEG1, NHEJ1, NHERF1, NHERF2, NHERF4, NHLH1, NHLRC1, NHLRC2, NHLRC3, NHLRC4, NHP2, NHS, NHSL1, NHSL2, NHSL3, NIBAN1, NIBAN2, NIBAN3, NICN1, NICOL1, NID1, NID2, NIF3L1,
NIFK, NIFK-AS1, NIFKP1, NIFKP2, NIFKP3, NIFKP4, NIFKP5, NIFKP6, NIFKP7, NIFKP8, NIFKP9, NIM1K, NIN, NINJ1, NINJ2, NINJ2-AS1, NINL, NIP7, NIPA1, NIPA2, NIPA2P1, NIPAL1, NIPAL2, NIPAL3, NIPAL4,
NIPBL, NIPSNAP1, NIPSNAP2, NIPSNAP3A, NIPSNAP3B, NISCH, NIT1, NIT2, NKAIN1, NKAIN2, NKAIN3, NKAIN4, NKAP, NKAPD1, NKAPL, NKAPP1, NKD1, NKD2, NKG7, NKILA, NKIRAS1, NKIRAS2, NKPD1, NKRF, NKTR,
NKX1-1, NKX1-2, NKX2-1, NKX2-2, NKX2-3, NKX2-5, NKX2-6, NKX3-1, NKX3-2, NKX6-1, NKX6-2, NKX6-3, NLE1, NLGN1, NLGN1-AS1, NLGN2, NLGN3, NLGN4X, NLGN4Y, NLK, NLN, NLRC3, NLRC4, NLRC5, NLRP1,
NLRP10, NLRP11, NLRP12, NLRP14, NLRP2, NLRP3, NLRP3P1, NLRP6, NLRP7, NLRP8, NLRX1, NMB, NMD3, NME1, NME1-NME2, NME2, NME3, NME4, NME5, NME6, NME7, NME8, NME9, NMI, NMNAT1,
NMNAT2, NMNAT3, NMRAL1, NMRAL2P, NMRK1, NMRK2, NMS, NMT1, NMT2, NMTRQ-TTG12-1, NMU, NMUR1, NMUR2, NNAT, NNMT, NNT, NOA1, NOAZFP, NOB1, NOBOX, NOC2L, NOC2LP1, NOC3L, NOC4L, NOCT,
NOD1, NOD2, NODAL, NOG, NOL10, NOL11, NOL11P1, NOL12, NOL3, NOL4, NOL4L, NOL4L-AS1, NOL4L-DT, NOL6, NOL7, NOL8, NOL9, NOLC1, NOLC1P1, NOM1, NOMO1, NOMO2, NOMO3, NONO, NOP10,
NOP14, NOP16, NOP2, NOP35P1, NOP53, NOP53-AS1, NOP56, NOP58, NOP9, NOPCHAP1, NORAD, NOS1, NOS1AP, NOS2, NOS2P1, NOS3, NOSIP, NOSTRIN, NOTCH1, NOTCH2, NOTCH2NLA, NOTCH2P1, NOTCH3, NOTCH4, NOTO,
NOTUM, NOVA1, NOVA1-DT, NOVA2, NOX1, NOX3, NOX4, NOX5, NOXA1, NOXO1, NOXRED1, NPAP1, NPAP1P4, NPAP1P6, NPAS1, NPAS2, NPAS3, NPAS4, NPAT, NPB, NPBWR1, NPBWR2, NPC1, NPC1L1, NPC2,
NPDC1, NPEPPS, NPEPPSP1, NPFF, NPFFR1, NPFFR2, NPHP1, NPHP3, NPHP3-ACAD11, NPHP3-AS1, NPHP4, NPHS1, NPHS2, NPIPA6, NPIPB11, NPIPB13, NPIPB14P, NPIPB2, NPIPB8, NPL, NPLOC4, NPM1, NPM1P23, NPM1P25, NPM1P30,
NPM1P36, NPM1P38, NPM1P48, NPM1P52, NPM2, NPM3, NPNT, NPPA-AS1, NPPB, NPPC, NPR1, NPR2, NPR3, NPRL2, NPRL3, NPS, NPSR1, NPSR1-AS1, NPTN, NPTN-IT1, NPTX1, NPTX2, NPTXR, NPW, NPY,
NPY1R, NPY2R, NPY4R, NPY5R, NPY6R, NQO1, NQO1-AS1, NQO1-DT, NQO2, NQO2-AS1, NR0B1, NR0B2, NR1D1, NR1D2, NR1H2, NR1H3, NR1H4, NR1H5P, NR1I2, NR1I3, NR2C1, NR2C2, NR2C2AP, NR2E1, NR2E3,
NR2F1, NR2F1-AS1, NR2F2, NR2F2-AS1, NR2F6, NR3C1, NR3C1P1, NR3C2, NR4A1, NR4A1AS, NR4A2, NR4A3, NR5A1, NR5A2, NR6A1, NRAD1, NRAL, NRAP, NRARP, NRAS, NRAV, NRBF2, NRBP1, NRBP2, NRCAM,
NRDC, NRDE2, NREP, NREP-AS1, NREPP1, NREPP2, NRF1, NRG1, NRG1-IT1, NRG2, NRG3, NRG3-AS1, NRG4, NRGN, NRIP1, NRIP2, NRIP3, NRIP3-DT, NRK, NRL, NRM, NRN1, NRN1L, NRP1, NRP2,
NRROS, NRSN1, NRSN2, NRSN2-AS1, NRTN, NRXN1, NRXN1-DT, NRXN2, NRXN2-AS1, NRXN3, NRXN3-AS2, NSA2, NSD1, NSD2, NSD3, NSDHL, NSF, NSFL1C, NSG1, NSG2, NSL1, NSMAF, NSMCE1, NSMCE1-DT, NSMCE2,
NSMCE3, NSMCE4A, NSMF, NSRP1, NSUN2, NSUN3, NSUN4, NSUN5, NSUN5P1, NSUN5P2, NSUN6, NSUN7, NT5C, NT5C1A, NT5C1B, NT5C2, NT5C3A, NT5C3AP1, NT5C3B, NT5DC1, NT5DC1P1, NT5DC2, NT5DC3, NT5DC4, NT5E,
NT5M, NTAN1, NTAN1P3, NTAQ1, NTF3, NTF4, NTHL1, NTM, NTM-AS3, NTMT1, NTMT2, NTN1, NTN3, NTN4, NTN5, NTNG1, NTNG2, NTPCR, NTRAS, NTRK1, NTRK2, NTRK3, NTRK3-AS1, NTS, NTSR1,
NUAK1, NUAK2, NUB1, NUBP1, NUBP2, NUBPL, NUCB1, NUCB1-AS1, NUCB2, NUCKS1, NUCLEOLIN, NUDC, NUDCD1, NUDCD2, NUDCD3, NUDT1, NUDT10, NUDT11, NUDT12, NUDT13, NUDT14, NUDT15, NUDT16, NUDT16-DT, NUDT16L1,
NUDT16L2P, NUDT17, NUDT18, NUDT19, NUDT19P4, NUDT19P5, NUDT19P6, NUDT2, NUDT21, NUDT22, NUDT3, NUDT4, NUDT5, NUDT6, NUDT8, NUDT9, NUF2, NUFIP1, NUFIP2, NUMA1, NUMA1-AS1, NUMBL, NUP107, NUP133, NUP153,
NUP155, NUP160, NUP188, NUP205, NUP210, NUP210L, NUP210P1, NUP214, NUP35, NUP37, NUP42, NUP43, NUP50, NUP50-DT, NUP50P4, NUP54, NUP58, NUP62, NUP62CL, NUP85, NUP88, NUP93, NUP93-DT, NUP98, NUPR1,
NUPR2, NUS1, NUSAP1, NUTF2, NUTF2P4, NUTF2P5, NUTF2P6, NUTM1, NUTM2A-AS1, NUTM2B-AS1, NVL, NWD1, NWD2, NXF1, NXF3, NXF4, NXN, NXNL1, NXNL2, NXPE1, NXPE2P1, NXPE3, NXPH1, NXPH2, NXPH3,
NXPH4, NXT1, NXT2, NYAP1, NYAP2, NYNRIN, OAF, OARD1, OAS1, OAS2, OAS3, OASL, OASL2P, OAT, OAZ1, OAZ2, OAZ3, OBI1, OBI1-AS1, OBP2B, OBSCN, OBSCN-AS1, OBSL1, OC90, OCA2,
OCEL1, OCIAD1, OCIAD2, OCLN, OCM, OCM2, OCRL, OCSTAMP, ODAD1, ODAD2, ODAD3, ODAD4, ODAM, ODAPH, ODC1, ODF1, ODF2, ODF2-AS1, ODF2L, ODF4, ODR4, OFD1, OFD1P17, OGA, OGDH,
OGDHL, OGFOD1, OGFOD2, OGFOD3, OGFR, OGFR-AS1, OGFRL1, OGG1, OGN, OGT, OIP5, OIP5-AS1, OIT3, OLA1, OLA1P2, OLAH, OLFM1, OLFM2, OLFM3, OLFML1, OLFML2A, OLFML2B, OLFML3, OLIG1, OLIG2,
OLIG3, OLMALINC, OLR1, OMA1, OMD, OMP, ONECUT1, ONECUT2, ONECUT3, OOEP, OOEP-AS1, OOEPP2, OOSP1P1, OOSP2, OOSP4B, OPA1, OPA1-AS1, OPA3, OPALIN, OPCML, OPHN1, OPLAH, OPN1SW, OPN3, OPN5,
OPRD1, OPRK1, OPRL1, OPRM1, OPTC, OPTN, OR10A4, OR10A5, OR10A6, OR10A7, OR10AA1P, OR10AB1P, OR10AD1, OR10AE3P, OR10AF1P, OR10AG1, OR10AK1P, OR10C1, OR10D1P, OR10G2, OR10G7, OR10H2, OR10H3, OR10J1, OR10J2P,
OR10J8P, OR10J9P, OR10R1P, OR10R2, OR10R3P, OR10S1, OR10T1P, OR10T2, OR10U1P, OR10V1, OR10V3P, OR10W1, OR11A1, OR11H5P, OR11K2P, OR11M1P, OR12D3, OR13C3, OR13C4, OR13C5, OR13C6P, OR13C8, OR13D3P, OR13E1P, OR13G1,
OR13J1, OR13K1P, OR14A2, OR14I1, OR1A1, OR1A2, OR1AA1P, OR1AB1P, OR1C1, OR1D2, OR1E1, OR1F1, OR1F12P, OR1F2P, OR1H1P, OR1I1, OR1J4, OR1K1, OR1L1, OR1L3, OR1L4, OR1N1, OR1N2, OR1P1, OR1Q1,
OR1R1, OR1X1P, OR1X5P, OR2A14, OR2A25, OR2AD1P, OR2AG2, OR2AI1P, OR2AJ1, OR2AK2, OR2AP1, OR2AQ1P, OR2AT2P, OR2AT4, OR2B11, OR2B2, OR2B3, OR2B6, OR2B8, OR2BH1P, OR2D3, OR2G1P, OR2G3, OR2H1, OR2H2,
OR2I1, OR2J3, OR2L5, OR2L6P, OR2L8, OR2M3, OR2M4, OR2M7, OR2N1P, OR2P1P, OR2Q1P, OR2S2, OR2T1, OR2T10, OR2T11, OR2T7, OR2U2P, OR2W1-AS1, OR2W2P, OR2W3, OR2W5P, OR2W6P, OR2Y1, OR2Z1, OR3A4P,
OR4A17P, OR4A18P, OR4A44P, OR4B1, OR4C10P, OR4C14P, OR4C3, OR4C48P, OR4C50P, OR4D10, OR4D11, OR4D2, OR4D5, OR4D7P, OR4D8P, OR4D9, OR4F14P, OR4F15, OR4F6, OR4G3P, OR4K1, OR4K12P, OR4K16P, OR4K3, OR4K5,
OR4K6P, OR4L1, OR4N2, OR4N5, OR4P4, OR4U1P, OR4V1P, OR4X1, OR4X7P, OR51A2, OR51A3P, OR51A8P, OR51B2, OR51B4, OR51B5, OR51B6, OR51B8P, OR51E1, OR51E2, OR51F2, OR51F3P, OR51F5P, OR51H1, OR51I2, OR51K1P,
OR51N1P, OR51Q1, OR51R1P, OR51S1, OR52A1, OR52A4P, OR52B1P, OR52B4, OR52B5P, OR52B6, OR52E4, OR52E5, OR52E7P, OR52H1, OR52H2P, OR52I1, OR52I2, OR52K2, OR52L2P, OR52N3P, OR52N4, OR52P1, OR52P2P, OR52T1P, OR52U1P,
OR52V1P, OR52W1, OR55B1P, OR56A1, OR56A4, OR56A5, OR56B2, OR56B4, OR5A1, OR5A2, OR5AC4P, OR5AK2, OR5AK3P, OR5AK4P, OR5AL2P, OR5AM1P, OR5AO1P, OR5AP1P, OR5AS1, OR5AW1P, OR5B10P, OR5B12, OR5B17, OR5BB1P, OR5BH1P,
OR5BL1P, OR5BQ1P, OR5BR1P, OR5BS1, OR5BT1P, OR5C1, OR5D13, OR5D15P, OR5D16, OR5D17P, OR5G3, OR5G5P, OR5H1, OR5H14, OR5H2, OR5H3P, OR5H4P, OR5H5P, OR5H6, OR5I1, OR5J1P, OR5J2, OR5K2, OR5K4, OR5M10,
OR5M11, OR5M12P, OR5M4P, OR5M5P, OR5M6P, OR5M8, OR5P1P, OR5T1, OR5T2, OR5T3, OR5V1, OR5W1P, OR6B2, OR6B3, OR6C1, OR6C5P, OR6C65, OR6C68, OR6C69P, OR6C70, OR6C71P, OR6C74, OR6C7P, OR6D1P, OR6J1,
OR6K2, OR6K3, OR6M1, OR6R1P, OR6S1, OR6U2P, OR6V1, OR6X1, OR7A10, OR7A5, OR7C1, OR7C2, OR7E109P, OR7E10P, OR7E111P, OR7E122P, OR7E129P, OR7E14P, OR7E155P, OR7E158P, OR7E159P, OR7E162P, OR7E19P, OR7E23P, OR7E24,
OR7E25P, OR7E29P, OR7E2P, OR7E35P, OR7E36P, OR7E38P, OR7E47P, OR7E55P, OR7E59P, OR7E83P, OR7E85BP, OR7E91P, OR7E97P, OR7G3, OR8A1, OR8B10P, OR8B12, OR8B4, OR8B5P, OR8B6P, OR8B8, OR8D2, OR8D4, OR8H1, OR8J1,
OR8J3, OR8K3, OR8K5, OR8L1P, OR8Q1P, OR8S21P, OR8U1, OR8V1P, OR8X1P, OR9A1P, OR9A2, OR9G1, OR9G3P, OR9I1, OR9K2, OR9L1P, OR9Q1, ORAI1, ORAI2, ORAI3, ORC1, ORC2, ORC3, ORC4, ORC5,
ORC6, ORMDL1, ORMDL1P1, ORMDL2, ORMDL3, OS9, OSBP, OSBP2, OSBPL10, OSBPL10-AS1, OSBPL11, OSBPL1A, OSBPL3, OSBPL5, OSBPL6, OSBPL7, OSBPL8, OSBPL9, OSBPL9P3, OSCAR, OSCP1, OSER1, OSER1-DT, OSGEP, OSGEPL1,
OSGEPL1-AS1, OSGIN1, OSGIN2, OSM, OSMR, OSR1, OSR2, OST4, OSTC, OSTCP1, OSTCP2, OSTF1, OSTM1, OSTM1-AS1, OSTN, OSTN-AS1, OTC, OTOA, OTOAP1, OTOF, OTOG, OTOGL, OTOP2, OTOR, OTOS,
OTP, OTUB1, OTUB2, OTUD1, OTUD3, OTUD4, OTUD5, OTUD6B, OTUD6B-AS1, OTUD7A, OTUD7B, OTULIN, OTULIN-DT, OTULINL, OTX1, OTX2, OTX2P2, OVAAL, OVCA2, OVCH1, OVCH2, OVGP1, OVOL1, OVOL1-AS1, OVOL2,
OVOL3, OVOS2P, OXA1L, OXA1L-DT, OXCT1, OXCT2, OXCT2P1, OXER1, OXGR1, OXLD1, OXNAD1, OXR1, OXSM, OXSR1, OXT, OXTR, P2RX1, P2RX2, P2RX3, P2RX4, P2RX5, P2RX5-TAX1BP3, P2RX6, P2RX7, P2RY1,
P2RY11, P2RY12, P2RY13, P2RY14, P2RY2, P2RY6, P2RY8, P3H1, P3H2, P3H2-AS1, P3H3, P3H4, P3R3URF, P3R3URF-PIK3R3, P4HA1, P4HA2, P4HA3, P4HA3-AS1, P4HB, P4HTM, PA2G4, PAAF1, PABIR1, PABIR2, PABIR3,
PABPC1, PABPC1L, PABPC4, PABPC4-AS1, PABPC4L, PABPC5, PABPC5-AS1, PABPN1, PABPN1L, PACC1, PACRG, PACRG-AS1, PACRG-AS3, PACRGL, PACS1, PACS2, PACSIN1, PACSIN2, PACSIN3, PADI1, PADI2, PADI3, PADI4, PADI6, PAEP,
PAEPP1, PAF1, PAFAH1B1, PAFAH1B2, PAFAH1B2P2, PAFAH1B3, PAFAH2, PAG1, PAGE1, PAGE2B, PAGE3, PAGE4, PAGE4P1, PAGE5, PAGR1, PAH, PAICS, PAICSP2, PAIP1, PAIP1P1, PAIP2, PAIP2B, PAK1, PAK1IP1, PAK2,
PAK3, PAK4, PAK5, PAK6-AS1, PALB2, PALD1, PALLD, PALM, PALM2, PALM2AKAP2, PALM2AKAP2-AS1, PALM3, PALMD, PALS1, PALS2, PAM, PAM16, PAMR1, PAN2, PAN3, PANDAR, PANK1, PANK1-AS1, PANK2, PANK3,
PANK3P1, PANK4, PANO1, PANX1, PANX2, PANX3, PAOX, PAPLN, PAPOLA, PAPOLB, PAPOLG, PAPPA, PAPPA-AS1, PAPPA2, PAPSS1, PAPSS2, PAQR3, PAQR4, PAQR5, PAQR5-DT, PAQR6, PAQR7, PAQR8, PAQR9, PAQR9-AS1,
PARAIL, PARD3, PARD3B, PARD6A, PARD6B, PARD6G, PARD6G-AS1, PARG, PARGP1, PARK7, PARK7P1, PARL, PARLP1, PARLP2, PARM1, PARM1-AS1, PARN, PARP1, PARP10, PARP11, PARP11-AS1, PARP12, PARP14, PARP15, PARP16,
PARP1P1, PARP2, PARP3, PARP4, PARP4P2, PARP4P3, PARP6, PARP8, PARP9, PARPBP, PARS2, PARVA, PARVB, PARVG, PASK, PATE1, PATE2, PATE4, PATJ, PATL1, PATL1-DT, PATL2, PATZ1, PAWR, PAWRP1,
PAX1, PAX2, PAX3, PAX4, PAX5, PAX6, PAX7, PAX8, PAX8-AS1, PAX9, PAXBP1, PAXBP1-AS1, PAXIP1, PAXIP1-DT, PBDC1, PBK, PBLD, PBOV1, PBRM1, PBX1, PBX1-AS1, PBX2, PBX3, PBX4, PBXIP1,
PC, PCARE, PCAT18, PCAT19, PCAT2, PCAT7, PCBD1, PCBD2, PCBP1, PCBP1-AS1, PCBP2, PCBP2-OT1, PCBP3, PCBP4, PCCA, PCCB, PCDH1, PCDH10, PCDH10-DT, PCDH11X, PCDH12, PCDH15, PCDH17, PCDH18, PCDH19,
PCDH20, PCDH7, PCDH8, PCDH9, PCDH9-AS1, PCDH9-AS2, PCDHA1, PCDHA10, PCDHA11, PCDHA12, PCDHA13, PCDHA2, PCDHA3, PCDHA4, PCDHA5, PCDHA6, PCDHA7, PCDHA8, PCDHA9, PCDHAC1, PCDHAC2, PCDHB1, PCDHB1-AS1, PCDHB10, PCDHB11,
PCDHB12, PCDHB13, PCDHB14, PCDHB15, PCDHB16, PCDHB17P, PCDHB18P, PCDHB2, PCDHB3, PCDHB4, PCDHB5, PCDHB6, PCDHB7, PCDHB8, PCDHB9, PCDHGA1, PCDHGA10, PCDHGA11, PCDHGA12, PCDHGA2, PCDHGA3, PCDHGA4, PCDHGA5, PCDHGA6, PCDHGA7,
PCDHGA8, PCDHGA9, PCDHGB1, PCDHGB2, PCDHGB3, PCDHGB4, PCDHGB5, PCDHGB6, PCDHGB7, PCDHGB8P, PCDHGB9P, PCDHGC3, PCDHGC4, PCDHGC5, PCED1A, PCED1B, PCED1B-AS1, PCED1CP, PCF11, PCGEM1, PCGF1, PCGF2, PCGF3, PCGF3-AS1, PCGF3-AS2
